oxidoreductase activity, acting on a sulfur group of donors, disulfide as acceptor
Danio rerio, Gene Ontology annotations

Catalysis of an oxidation-reduction (redox) reaction in which a sulfur-containing group acts as a hydrogen or electron donor and reduces disulfide.

Identifier: GO:0016671
Synonyms: oxidoreductase activity, acting on sulphur group of donors, disulphide as acceptor
Parent terms: is a oxidoreductase activity, acting on a sulfur group of donors
Child terms with annotated genes: peptide-methionine (S)-S-oxide reductase activity (2); peptide-methionine (R)-S-oxide reductase activity (4); L-methionine (S)-S-oxide reductase activity (2); L-methionine (R)-S-oxide reductase activity (4)
Aspect: molecular function
Evidence codes: IDA direct assay; IEA electronic annotation

Genes annotated directly (4):
- ifi30a (IFI30 lysosomal thiol reductase a): enables, IDA PMID:22982335; IEA
- ifi30b (IFI30 lysosomal thiol reductase b): enables, IEA
- msrb2 (methionine sulfoxide reductase B2): enables, IEA
- msrb3 (methionine sulfoxide reductase B3): enables, IEA

Further genes annotated to more specific terms (4):
msraa, msrab, msrb1a, msrb1b
